# single-stranded DNA 3'-5' DNA exonuclease activity

Organism: Canis lupus familiaris
Source: Gene Ontology annotations
Aspect: molecular function
Evidence codes: IBA biological aspect of ancestor; IEA electronic annotation

Catalysis of the sequential cleavage of mononucleotides from a free 3' terminus of a single-stranded DNA molecule.

Genes annotated directly (6):
- POLE (DNA polymerase epsilon, catalytic subunit): enables, IBA; IEA
- POLG (DNA polymerase gamma, catalytic subunit): enables, IBA; IEA
- EXD2 (exonuclease 3'-5' domain containing 2): enables, IEA; IBA
- ISG20 (interferon stimulated exonuclease gene 20): enables, IEA
- TATDN3 (TatD DNase domain containing 3): enables, IEA
- MEIOB (meiosis specific with OB-fold): enables, IBA; IEA

Identifier: GO:0008310
Synonyms: single-stranded DNA 3'-5' exodeoxyribonuclease activity
Parent terms: is a 3'-5'-DNA exonuclease activity; is a single-stranded DNA exodeoxyribonuclease activity
